tyrosine decarboxylase activity
Caenorhabditis elegans, Gene Ontology annotations

Catalysis of the reaction: L-tyrosine = tyramine + CO2.

Identifier: GO:0004837
Parent terms: is a carboxy-lyase activity
Aspect: molecular function
Evidence codes: IEA electronic annotation; IMP mutant phenotype

Genes annotated directly (1):
- tdc-1 (Tyrosine decarboxylase): enables, IMP PMID:15848803; IEA
